microRNA set: Synthesis of diphthamide-EEF2
Species: Homo sapiens
Database: miEAA, miRPathDB Reactome mature

microRNAs (4):
hsa-miR-4520-2-3p hsa-miR-4529-3p hsa-miR-6798-5p hsa-miR-615-3p
